Gene set: Neonatal Systemic Lupus Erythematosus
Species: Homo sapiens
Database: Enrichr library PhenGenI Association 2021
Set type: genes mapped to variants associated with a trait
Resource: https://www.ncbi.nlm.nih.gov/gap/phegeni

Genes (9):
- SLC6A15 (solute carrier family 6 member 15)
- HCG26 (HLA complex group 26)
- KCNT2 (potassium sodium-activated channel subfamily T member 2)
- SNRPGP13 (small nuclear ribonucleoprotein polypeptide G pseudogene 13)
- RPL6P25 (ribosomal protein L6 pseudogene 25)
- LINC00114 (long independently transcribed non-coding RNA 114)
- MANCR (mitotically associated long non coding RNA)
- MICB (MHC class I polypeptide-related sequence B)
- EEF1A1P14 (eukaryotic translation elongation factor 1 alpha 1 pseudogene 14)
